Organism: Aspergillus nidulans FGSC A4
Source: Gene Ontology annotations
Aspect: molecular function
Evidence codes: IBA biological aspect of ancestor; IDA direct assay; IEA electronic annotation; ISS sequence or structural similarity

Genes annotated directly (2):
- glr1 (glutathione-disulfide reductase glrA): enables, IDA PMID:19171936; IBA; IEA
- hxA (xanthine dehydrogenase hxA): enables, IEA; ISS

Genes annotated directly: enables, IEA (122):
afoF ANIA_00025 ANIA_00027 ANIA_00520 ANIA_00567 ANIA_00623 ANIA_00824 ANIA_00836 ANIA_00956 ANIA_01142 ANIA_01310 ANIA_01329 ANIA_01429 ANIA_01699 ANIA_01787 ANIA_01877 ANIA_02175 ANIA_02192 ANIA_02264 ANIA_02387 ANIA_02558 ANIA_02574 ANIA_02629 ANIA_02648 ANIA_02704
ANIA_02786 ANIA_02835 ANIA_02916 ANIA_02967 ANIA_03083 ANIA_03206 ANIA_03229 ANIA_03351 ANIA_03399 ANIA_03488 ANIA_03531 ANIA_03870 ANIA_03880 ANIA_03902 ANIA_03960 ANIA_04002 ANIA_04006 ANIA_04151 ANIA_04212 ANIA_04363 ANIA_04688 ANIA_04975 ANIA_05037 ANIA_05054 ANIA_05134
ANIA_05258 ANIA_05270 ANIA_05287 ANIA_05338 ANIA_05417 ANIA_05421 ANIA_05550 ANIA_05846 ANIA_06155 ANIA_06394 ANIA_06445 ANIA_06459 ANIA_06577 ANIA_06647 ANIA_06761 ANIA_06807 ANIA_06876 ANIA_07056 ANIA_07063 ANIA_07075 ANIA_07081 ANIA_07153 ANIA_07178 ANIA_07228 ANIA_07230
ANIA_07267 ANIA_07269 ANIA_07274 ANIA_07320 ANIA_07408 ANIA_07832 ANIA_07890 ANIA_08123 ANIA_08152 ANIA_08206 ANIA_08329 ANIA_08397 ANIA_08405 ANIA_08446 ANIA_08537 ANIA_08547 ANIA_08657 ANIA_08757 ANIA_08964 ANIA_08967 ANIA_08982 ANIA_09011 ANIA_09162 ANIA_09282 ANIA_09308
ANIA_09348 ANIA_10388 ANIA_10392 ANIA_10402 ANIA_10768 ANIA_10834 ANIA_10888 ANIA_10930 ANIA_10931 ANIA_11045 ANIA_11243 apdG asqH bna4 COQ6 dus3 erg1 hxnS p2ox stcN stcW xptC

Genes annotated directly: enables, IBA (19):
ANIA_00394, ANIA_00403, ANIA_01129, ANIA_01611, ANIA_01752, ANIA_02042, ANIA_03027, ANIA_03139, ANIA_03759, ANIA_04345, ANIA_05025, ANIA_05838, ANIA_06835, ANIA_08351, ANIA_08525, ANIA_09242, ANIA_09315, ANIA_10808, aof2

Genes annotated directly: enables, IBA; IEA (16):
- ANIA_09066 (FAD-binding oxidoreductase)
- ANIA_04792 (uncharacterized protein)
- tah18 (NAPDH-dependent diflavin reductase)
- ANIA_03043 (uncharacterized protein)
- ANIA_06699 (electron transfer flavoprotein subunit alpha/FixB family protein)
- ANIA_02197 (uncharacterized protein)
- ANIA_04110 (protein fmoB)
- ANIA_06765 (acyl-CoA oxidase aoxB)
- cprA (NADPH--hemoprotein reductase cprA)
- ANIA_01642 (FAD-binding oxidoreductase)
- ANIA_02762 (acyl-CoA dehydrogenase)
- ANIA_11089 (flavin-containing monooxygenase)
- ANIA_06752 (acyl-CoA oxidase aoxA)
- ANIA_08317 (putative D-lactate dehydrogenase (cytochrome))
- ANIA_07068 (FAD-binding oxidoreductase)
- ANIA_04956 (acetolactate synthase catalytic subunit)

Further genes annotated to more specific terms (80):
- afoD
- ANIA_00174 (FAD-dependent oxidoreductase)
- ANIA_00387 (deoxyribodipyrimidine photo-lyase PHR1)
- ANIA_00530 (uncharacterized protein)
- ANIA_01311 (FAD-dependent oxidoreductase)
- ANIA_01510 (ER oxidoreductin)
- ANIA_01623 (NAD(P)/FAD-dependent oxidoreductase)
- ANIA_01786 (FAD-dependent oxidoreductase)
- ANIA_01821 (putative FAD-binding monooxygenase)
- ANIA_01825 (NAD(P)/FAD-dependent oxidoreductase)
- ANIA_01881 (putative salicylate hydroxylase)
- ANIA_02033 (FAD-dependent oxidoreductase)
- ANIA_02075 (uncharacterized protein)
- ANIA_02114 (uncharacterized protein)
- ANIA_02593 (uncharacterized protein)
- ANIA_02653 (FAD-dependent oxidoreductase)
- ANIA_03227 (protein pkfD)
- ANIA_03235 (uncharacterized protein)
- ANIA_03382 (protein salA)
- ANIA_03392 (putative salicylate hydroxylase)
- ANIA_03522 (flavohemoglobin fhbB)
- ANIA_03536 (putative FAD monooxygenase)
- ANIA_03569 (uncharacterized protein)
- ANIA_03782 (oleate hydratase)
- ANIA_04344 (uncharacterized protein)
- ANIA_04576 (putative monooxygenase)
- ANIA_05044 (uncharacterized protein)
- ANIA_05310 (uncharacterized protein)
- ANIA_05507 (uncharacterized protein)
- ANIA_05883 (methylenetetrahydrofolate reductase (NAD(P)H) MET13)
- ANIA_06018 (FAD-dependent oxidoreductase)
- ANIA_06026 (uncharacterized protein)
- ANIA_06130 (uncharacterized protein)
- ANIA_06742 (putative salicylate hydroxylase)
- ANIA_06750 (FAD-dependent oxidoreductase)
- ANIA_07187 (FAD-dependent oxidoreductase)
- ANIA_07251 (uncharacterized protein)
- ANIA_07382 (putative salicylate hydroxylase)
- ANIA_07415 (uncharacterized protein)
- ANIA_07418 (putative FAD monooxygenase)
- ANIA_07684 (putative monooxygenase)
- ANIA_07897 (protein dbaB)
- ANIA_07902 (protein dbaH)
- ANIA_08140 (FAD-dependent oxidoreductase)
- ANIA_08199 (FAD-dependent oxidoreductase)
- ANIA_08215 (methylenetetrahydrofolate reductase (NAD(P)H) MET12)
- ANIA_08346 (uncharacterized protein)
- ANIA_08370 (uncharacterized protein)
- ANIA_08378 (FAD-dependent oxidoreductase)
- ANIA_08470 (uncharacterized protein)
- ANIA_08521 (FAD-dependent oxidoreductase)
- ANIA_08588 (FAD-dependent oxidoreductase)
- ANIA_08592 (uncharacterized protein)
- ANIA_08716 (FAD-dependent oxidoreductase)
- ANIA_08756 (putative phenol monooxygenase)
- ANIA_09029 (uncharacterized protein)
- ANIA_09161 (uncharacterized protein)
- ANIA_09277 (uncharacterized protein)
- ANIA_09297 (oleate hydratase)
- ANIA_10024 (FAD-dependent oxidoreductase)
- ANIA_10084 (putative phenol 2-monooxygenase)
- ANIA_10287 (oleate hydratase)
- ANIA_10582 (putative FAD binding monooxygenase)
- ANIA_10814 (uncharacterized protein)
- ANIA_10863 (FAD-dependent oxidoreductase)
- ANIA_10884 (uncharacterized protein)
- ANIA_10916 (FAD-dependent monooxygenase)
- ANIA_10948 (uncharacterized protein)
- ANIA_10952 (putative FAD monooxygenase)
- ANIA_11035 (uncharacterized protein)
- ANIA_11187 (uncharacterized protein)
- ANIA_11221 (putative proline oxidase Put1)
- apdD
- asqG
- asqM
- ausM
- fhpA (flavohemoprotein)
- mdpD
- niaD (nitrate reductase niaD)
- prnD (protein prnD)

GO term: flavin adenine dinucleotide binding
Binding to FAD, flavin-adenine dinucleotide, the coenzyme or the prosthetic group of various flavoprotein oxidoreductase enzymes, in either the oxidized form, FAD, or the reduced form, FADH2.
Identifier: GO:0050660
Synonyms: FAD or FADH2 binding; flavine-adenine dinucleotide binding
Parent terms: is a nucleotide binding; is a anion binding
Child terms with annotated genes: FAD binding (135)
